Phenotype: Ultra-low vision with retained light projection
Species: Homo sapiens
Database: Human Phenotype Ontology gene annotations
Description: Ultra-low vision but with retained ability to perceive the difference between light and dark. Also when light is projected in each of the four quadrants of the visual field, the individual is able to correctly identify the origin of the light stimulus.
Identifier: HP:0032285
Parent terms: is a Ultra-low vision

Genes with this phenotype in their diseases (1):
- BBS2 (Bardet-Biedl syndrome 2): Bardet-Biedl syndrome 2 (OMIM:615981, 2/2)
